giant fiber neuron
Drosophila melanogaster, FlyBase phenotype annotations (phenotypic class, or the anatomical structure affected)

Large adult descending neuron that controls jump escape behavior (Thomas and Wyman, 1984).There is one of these cells per hemisphere (Koto et al., 1981; Namiki et al., 2018; Sturner et al., 2025) and its large cell body is located posterior to the lower protocerebrum (Koto et al., 1981). It can be identified by its large descending axon (Power, 1948), which is several times larger than any other axon in the cervical connective (Koto et al., 1981). It enters the cervical connective via the posterior cerebro-cervical fascicle (Ito et al., 2014) and descends on the ipsilateral side (Koto et al., 1981; Namiki et al., 2018), in the dorsal cervical fasciculus (Power, 1948). In the brain, it has dendritic arborization in the ipsilateral zones A and B of the antennal mechanosensory and motor center (Kamikouchi et al., 2009; Matsuo et al., 2016), where it receives substantial input from zone A and B Johnston organ neurons (Kim et al., 2020). It also arborizes in the posterior ventrolateral protocerebrum and gorget (Matsuo et al., 2016; Namiki et al., 2018). It enters the VNC near the dorsal midline and extends posteroventrally to the mesothoracic neuromere, where it turns ventrolaterally, and ends abruptly without branching (Koto et al., 1981). In the mesothoracic neuromere, it forms electrical synapses with downstream motor and premotor neurons at the inframedial bridge, where the two giant fiber neurons connect across the midline, and at the axonal lateral bend (King and Wyman, 1980; Allen et al., 1998; Kennedy and Broadie, 2018). It is a primary neuron (Allen et al., 1998; Dorkenwald et al., 2024; Schlegel et al., 2024).

Identifier: FBbt:00004020
Synonyms: AMMC projection neuron, Giant Fiber; aPN(GF); cervical giant fiber neuron; CGF; descending neuron of the posterior brain DNp01; DNlt002
Parent terms: is a supraesophageal ganglion neuron; is a adult subesophageal sensory interneuron; is a descending neuron of the posterior brain; is a primary interneuron; is a auditory system neuron

Genes whose perturbation gives this phenotype (13):
- Appl (beta amyloid protein precursor-like): Appl<d> (adult stage) PMID:31354437
- ben (bendless): ben<1> PMID:8182464; ben<1> PMID:8394720; ben<1> PMID:18716220
- DCTN1-p150 (Dynactin 1, p150 subunit): DCTN1-p150<Gl-1> PMID:10531442; DCTN1-p150<Gl-1> PMID:19948010
- fldA (flight defective A at 46C): fldA<1>
- hiw (highwire): hiw<ND8> PMID:18716220
- ken (ken and barbie): ken<1> (adult stage) PMID:16879616
- mle (maleless): mle<nap-ts1> PMID:11535671
- nAChRalpha7 (nicotinic Acetylcholine Receptor alpha7): nAChRα7<PΔEY6> PMID:16494528; nAChRα7<PΔ41> PMID:16494528; nAChRα7<1> PMID:16494528; 2 more
- Nrg (Neuroglian): Nrg<l3> (heat sensitive); Nrg<l3> (heat sensitive) PMID:16401420; Nrg<849> (adult stage) PMID:24155914; 1 more
- para (paralytic): para<ST76> PMID:11535671
- Sh (Shaker): Sh<5> PMID:11535671; Sh<14> PMID:11535671; Sh<21> PMID:11535671
- Sod1 (Superoxide dismutase 1): Sod1<n1> (adult stage) PMID:34876473
- Ubx (Ultrabithorax): Ubx<pbx-1> PMID:8099046; Ubx<bx-3> PMID:8099046; Ubx<abx-1> PMID:8099046
